succinate-semialdehyde dehydrogenase (NAD+) activity
Canis lupus familiaris, Gene Ontology annotations

Catalysis of the reaction: succinate semialdehyde + NAD+ + H2O = succinate + NADH + H+.

Identifier: GO:0004777
Parent terms: is a aldehyde dehydrogenase (NAD+) activity; is a succinate-semialdehyde dehydrogenase [NAD(P)+] activity
Aspect: molecular function
Evidence codes: IBA biological aspect of ancestor; IEA electronic annotation

Genes annotated directly (1):
- ALDH5A1 (aldehyde dehydrogenase 5 family member A1): enables, IEA; IBA
